# SPATA5

Organism: Homo sapiens
Source: miEAA, miRTarBase mature

microRNAs (79):
- hsa-miR-1293
- hsa-miR-6787-3p
- hsa-miR-6883-5p
- hsa-miR-149-3p
- hsa-miR-764
- hsa-miR-188-5p
- hsa-miR-383-3p
- hsa-miR-6779-5p
- hsa-miR-378j
- hsa-miR-6811-5p
- hsa-miR-3192-3p
- hsa-miR-6745
- hsa-miR-125b-5p
- hsa-miR-3934-5p
- hsa-miR-6839-5p
- hsa-miR-6827-3p
- hsa-miR-450a-1-3p
- hsa-miR-6780a-5p
- hsa-miR-3913-5p
- hsa-miR-6511b-5p
- hsa-miR-3122
- hsa-miR-30c-2-3p
- hsa-miR-6799-5p
- hsa-miR-6719-3p
- hsa-miR-1286
- hsa-miR-3689c
- hsa-miR-3689b-3p
- hsa-miR-1257
- hsa-miR-670-5p
- hsa-miR-6769b-5p
- hsa-miR-30b-3p
- hsa-miR-3919
- hsa-miR-6788-5p
- hsa-miR-4284
- hsa-miR-4762-3p
- hsa-miR-2276-3p
- hsa-miR-4319
- hsa-miR-3151-3p
- hsa-miR-2467-5p
- hsa-miR-6785-5p
- hsa-miR-4728-5p
- hsa-miR-3913-3p
- hsa-miR-6756-5p
- hsa-miR-216a-5p
- hsa-miR-4722-5p
- hsa-miR-5706
- hsa-miR-6769a-5p
- hsa-miR-6766-5p
- hsa-miR-6513-5p
- hsa-miR-340-3p
- hsa-miR-887-5p
- hsa-miR-345-3p
- hsa-miR-7106-5p
- hsa-miR-4483
- hsa-miR-4756-3p
- hsa-miR-1273h-5p
- hsa-miR-4732-3p
- hsa-miR-6748-5p
- hsa-miR-489-3p
- hsa-miR-6890-3p
- hsa-miR-3934-3p
- hsa-miR-7977
- hsa-miR-873-5p
- hsa-miR-3689a-3p
- hsa-miR-6866-3p
- hsa-miR-16-5p
- hsa-miR-24-3p
- hsa-miR-6736-3p
- hsa-miR-8066
- hsa-miR-125a-5p
- hsa-miR-4782-5p
- hsa-miR-125a-3p
- hsa-miR-186-5p
- hsa-miR-3121-5p
- hsa-miR-6516-5p
- hsa-miR-1304-3p
- hsa-miR-30c-1-3p
- hsa-miR-3123
- hsa-miR-363-5p
